Transcription factor: ZNF773 (zinc finger protein 773)
Species: Homo sapiens
Database: ChEA3 tissue library, ovary
Content: genes co-expressed with the factor in samples of this tissue

Co-expressed genes (300):
ABCB10P1 RP11-454F8.2 FSAF1 MAN1C1 MTCO1P25 AC024560.3 INSC ACTG1P4 ITK CLEC1B PALM2AKAP2 CALHM5 CEP57L1 BNIP3P41 RP11-227D13.2 DUX4L51 TMEM78 PGAM1P11 IL17RD GJD4 FRMPD1 TERB1 AF111168.1 AC009060.2 RP4-701O16.5
RP11-700P18.1 RP11-793H13.10 TNPO1P3 RP5-828K20.1 CTD-2057J6.2 AC112198.1 FAM90A27P RAC1P6 UTY ALOX12P1 OR10AB1P CNOT7P2 DSTNP4 COL6A4P2 RP11-261C10.8 IGBP1P3 RP11-206P5.1 ACE3P RP11-635O16.1 RPL23AP93 NOC2LP2 AC005255.6 AC009274.6 CCDC116 RP11-277I20.3
DEFA10P HTR5BP FAAP24 BCO2 NAT8B ENO1P3 RHOT1P1 RBM22P1 RP11-96L14.7 LILRB5 IGBP1P5 ZNF835 FOXR2 MRPL48P1 MIPEPP1 SUGT1P2 CFL1P2 OR7E101P MSNP1 KRT18P57 RNF138P1 ENO1P2 FCAR VN1R1 SPATA7
GAPDHP75 SLC6A3 FSCB EIF4A1P8 PSD AL023806.1 RP11-611L7.2 CT45A2 PLEKHD1 KIF4B HVCN1 CTB-167G5.6 RP11-357K9.2 OR51G2 MRLN ZNF544 GMPS GJD2 HNRNPA1P68 PTPN6 NYX RFT1 RPL23AP32 GHDC HNRNPA1P40
SPATA3 PCBD2 CUZD1 PRAMEF2 RPL23AP34 RP11-497H16.5 TBX6 CWH43 ZNF676 NPAP1P2 TRIM7 CT45A11P RP11-578O24.2 RP11-667M19.9 AC241377.1 GOLGA6L22 HMGB1P27 KBTBD4 SNRPD1 AC074141.1 ZIM3 RP11-346I3.2 CICP27 CTC-490E21.13 ZNF578
NIM1K TTC23 GEMIN6 RCC2P7 CACNG8 AC073065.3 MAPK8 DYNC2LI1 SIGLEC9 RAB6D ZNF549 CCDC170 UTS2B CENPIP1 DPY19L2P2 SERF1A MTND3P4 AMD1P4 NCR3 TRIM5 AC005040.3 CDHR4 HMGB3P8 SUGP2 SCGB3A2
CTD-2533K21.3 IGHV1OR16-2 MISFA TAS2R39 RP11-99E15.3 PRR23C OR7E35P LMNTD2 OR4A7P PGAM5P1 RGSL1 SOX14 SRRM4 ZP4 CCKAR RP11-504E21.1 RP11-560B16.5 CTD-2593A12.3 NKX2-2 ADAM20P3 THAP12P4 HMGB3P11 RP11-383G6.4 SSR1P2 SLC4A1
RP11-758H6.1 RP11-735A19.2 HMGB1P17 RP11-485B17.10 RP11-323K10.1 IGHV3-75 CTD-2299E8.1 RP6-127F18.2 RP11-391J13.1 MLECP1 RPSAP68 OR4A43P GALP EI24P3 BRD9P1 H3P38 RP11-210K20.6 RP11-629F19.1 MAGEB10 RP11-465I4.3 RP11-487I5.4 ACTG1P23 AC005307.3 FAR2P2 OR7E26P
NXT1P1 RP11-400G3.3 MAPRE1P1 TMEM253 NECAP1P2 CTD-2315A10.2 AP001425.14 OR56A7P SAP18P3 DHRS7C KDSR PCMTD1P2 HNRNPKP1 AL590763.5 RP11-1003J3.1 SYN3 MTATP6P4 MTHFD2P7 RP11-187E13.3 AC006386.1 AC012005.1 ASS1P5 MBL3P RP11-25J3.2 FNBP1P1
OR4D5 RP11-430G17.1 KRT8P12 RP11-216N21.1 PSPN ALG1L3P RFPL2 MAGEE2 GABRA2 TCEAL5 DDX11L8 CNPY1 RP11-420O16.2 RP11-561O4.1 PRAMEF12 POMZP3 RP11-2I17.1 CASP14 HNRNPLP1 RCBTB2P1 RP11-1167A19.6 HTN1 RP11-345E19.2 ZNF667 SPHAR
ZNF317P1 CHRM5 RP11-440D17.2 PCDHB1 RP11-608O8.2 AC011242.5 OR3A3 SLC9A3P1 RP11-777B9.1 TMC6 LRRC36 HNRNPA1P28 IGKV1D-42 LINC03042 NODAL API5P1 CNOT2 NONOP2 DNAJC5B OSTCP1 RP11-206P5.2 RPS20P33 OPRPN RALGPS1 RP11-794C22.2
SIGLECL1 SAYSD1 ZNF669 PPP1R14BP2 FDPSP8 OR2AT4 SMIM2 NDUFA5P11 SPACA5 PEBP4 RSKR BPIFA3 CFAP65 H3P16 CHRM1 RP11-153I24.5 AGBL2 RP11-497J7.4 RP11-737O24.3 ARHGAP23P1 RPS4XP14 COLQ RP11-546B8.3 MFAP1 CKAP2L
